Gene list: Human papillomavirus type 82 E7
Species: Homo sapiens
Database: Enrichr library Virus-Host PPI P-HIPSTer 2020
Set type: human proteins that interact, or are predicted to interact, with a virus or viral protein
Resource: http://phipster.org/

Genes (31):
SMAD3 PCBP2 TRIM28 MSN VARS1 EZR ITGA4 RB1 ESR1 BRCA1 SRC SUMO2 PCBP1 EGR1 SUMO1 CDK2 RAD23B FN1 CCNB1 CSNK2A1 RBL1 RBL2 UBD HNRNPK VCAM1
EGFR GRB2 DPPA5 ELAVL1 SQSTM1 GLIS3
